# SHORT syndrome

Organism: Rattus norvegicus
Source: Rat Genome Database disease ontology annotations
Evidence codes: ISO sequence orthology; ISS sequence or structural similarity

A syndrome of multiple anomalies whose name stands for short stature, hyperextensibility of joints, ocular depression, Rieger anomaly and teething delay which, along with mild intrauterine growth restriction, partial lipodystrophy, delayed bone age, hernias and progeroid appearance, that has material basis in heterozygous mutation in the PIK3R1 gene on chromosome 5q13.

Genes annotated directly (1):
- Pik3r1 (phosphoinositide-3-kinase regulatory subunit 1): ISO from CTD; ISO from OMIM; ISO from ClinVar PMID:10768093; 1 more

Identifier: DOID:0111454
Synonyms: Aarskog-Ose-Pande syndrome; lipodystrophy-Rieger anomaly-diabetes syndrome; partial lipodystrophy with Rieger anomaly and short stature; Rieger anomaly-partial lipodystrophy syndrome; short stature, hyperextensibility, hernia, ocular depression, rieger anomaly, and teething delay
Parent terms: is a autosomal dominant disease; is a hypercalcemia; is a nephrocalcinosis; is a syndrome; is a Growth Disorders
